# EP300 20729851 ChIP-Seq FORBRAIN MIDBRAIN LIMB HEART Mouse

Organism: Mus musculus
Source: Enrichr library ChEA 2022
Set type: target genes near binding peaks of a transcription factor in ChIP experiments
Resource: https://maayanlab.cloud/chea3/

Genes (1313):
Ypel2 Tbx4 Lmo4 Cabp1 Rps14 Elf1 Tox Tmeff1 Dusp4 Atp2b4 Eml1 Hes5 Vash1 Psma3 Git1 Arid3a Pfn1 Ap3m2 Foxn2 Lif Pbx3 Gja8 Tnfrsf19 Ube2h Tsc22d1
B3gnt7 Adrb1 Coro2b Napg Tgfbi Dbn1 Phldb2 Cebpe Rgma Gas1 Ccdc88c Muc5b Msx2 Ext1 Birc2 Sgms1 Spef1 Lepr Trit1 Pdlim4 Clybl Col9a1 Ift70b St3gal5 Papola
Arl4d Msi2 Btbd2 Prickle1 Vit Mmp28 Nuak2 Prokr1 Dctn6 Ubr5 Dmrtb1 Mcm7 Shf Arid4a Lag3 Limk2 Id3 Tle2 Mro Plac1 Fbn2 Gsg1 Sparcl1 Lama5 Ruvbl2
Parp11 Gramd1b Ttc28 Gapdh Aff1 Itgb8 Abcb10 Slc41a3 Mc1r Ankrd24 Rdh5 Etv4 Usp28 Sema5b Foxn3 Tjp2 Zcchc8 Trim55 Slc6a9 Btbd1 Camkk1 Slc45a3 Bcas3 Ogfrl1 Pmpcb
Elavl4 Zcchc3 Cbfa2t2 Slk Nfe2l2 Tyro3 Ankrd11 Nr4a2 Tmem108 Jag1 Numb Adcyap1r1 Pdgfa Jup Col1a1 Nr4a1 Tjap1 Nadk Oaz2 Pdia5 Flrt1 Map1lc3b Nfyc Thada Aldh18a1
Mc4r Cnn1 Lemd1 Gpr19 Nlgn1 Ppp1r9b Ncoa3 Csnk1a1 Rhof Rnf139 Hnrnpr Asb6 Pdcd5 Rhobtb2 Rpl10a Pabpc4 Tcf12 Mmp16 Brd2 Rap2a Gmpr Eif4e Bbc3 P2rx7 Kpna2
Lrrn1 Afap1l1 Nfatc2 Dtx4 Dixdc1 Dlg4 Unc5b Cxcl16 Vps53 Hs6st1 Cpt1a Znrf3 Shc3 Clic4 Hes1 Exosc9 Mrpl23 Rffl Havcr2 P4ha2 Laptm4a Slc18a2 Atp1a2 Nup210 Neurog1
Pcbp4 Efna5 Itgb1 Manbal Ier5l Casq1 Lingo1 Pdgfra Actb Patz1 Hnrnpl Atp8b4 Ptma Gpr18 Hspa12b Josd2 Tgfb2 Kif21a Mn1 Des Cnbp Mast4 Rtn4r Plekha5 Erbb4
Fzd3 Cdc14b Sbno2 Dok6 Abcd2 Oaf Eef2k Ccr7 Ostm1 Dlg5 Mtmr4 Fez2 Fhod1 Ube2c Hepacam Reln Gfra1 Nfatc1 Mrpl48 Otx2 Ppp2r5c Esam Mpp2 Huwe1 Abr
Ccdc9 Kif1a Tgfbr3 Tcp11l2 Myo5c Actc1 Bnip3l Ercc1 Rasgrp1 Egfl7 Rhbdl3 Hpcal4 Ddc Kcnc3 Pla2g2c Lrig3 Kcnh2 Dpysl3 Lmna Slc6a1 Actg2 Puf60 Ryr3 Uncx Tcf3
Rnasel Fmo1 Pde1b Fnbp1 Pgpep1 Aftph Trpm8 Caprin1 Zfp36l1 Tfrc Brpf3 Pdk1 Pitpnc1 Commd8 Nudt2 Reep3 Ccin Fbxo11 Sorbs2 Rhbdd1 Prdm8 Mef2c Tppp3 Plcb3 Invs
Sp7 Jun U2af2 Adprhl1 Lrrc36 Abca4 Nln Ccdc13 Tal1 Upb1 Btg2 Ehbp1 Crip1 Cyp11a1 Slc1a3 Pgm2l1 Ctnnd2 Osr2 Kncn Cpa5 Rara Gsk3a Stk40 Tcf4 Mgst3
Glis3 Sox11 Traf3ip2 Foxb1 Cttnbp2nl Gypc Pcsk5 Pou3f2 Edil3 Sbf2 Furin Gcnt2 Igfbpl1 Rragd Ptpro Mest Macrod2 Ezh1 Atp1a1 Itgb5 Atp6v0e2 St6galnac3 Rnf122 Cdh11 Spats2
Wnt5a Irf8 Ddah2 Chd3 Jmy Rps27l Micall2 Bpgm Bcl2l11 Cpb2 Sparc Tbl1x Vegfc Cited4 Cplx3 Net1 Txlnb Zfp41 Mpzl1 Cbx8 Tgfb3 Camta1 Atg3 Tpcn1 Sox2
Lonrf1 Cadm2 Trerf1 Mafk Pik3r3 Ube2r2 Rarg Phc2 Cd244a Mrpl45 Lama4 Klhl21 Nell2 Slco2a1 Prkg1 Cd248 Sox6 Adamtsl4 Rpl28 Hoxa7 Fli1 Gad1 Fbln2 Pdlim7 Phlda1
Fgfr2 Sulf2 Trim27 Ctnnal1 Slc1a5 Tmem53 Epb41l2 Ctbp2 Frat2 P2ry13 Peg3 Pak1ip1 Dll1 Tnks Nupr1 Cnn3 Tal2 Plod1 Mef2d Lix1 Shc4 Plk3 Csrp2 Grid2 Npas3
Barhl1 Rhbdl1 Ppfibp1 Epha3 Scgb1a1 Scn5a Tinagl1 Tacc1 Baz2b B4galt5 Ndufc2 Cdon Mapk8ip1 Schip1 Oit3 Gata2 Ngfr Bcl11a Bfsp2 Frmd6 Zic4 Mgst2 Sh3pxd2b Tshz3 Actrt2
Slc2a1 Trpv4 Pcyox1l Scx Sirt4 Arfgap3 Snx15 Aaas Sorbs3 Hmgcs2 Has2 Hspb7 Slc35d3 Ptk7 Tatdn2 Twist1 Exoc2 Clasp1 Dicer1 Sh3pxd2a Slc12a8 Klhl2 Smarce1 Gulp1 Runx1t1
Cpeb4 Slc39a10 Ppp1r10 Tnk2 Myl2 Myo5b Notch1 Gng2 Smad7 L3mbtl3 Gas2l3 Ormdl3 Yy1 Gli2 Tdrd7 Prdm10 Dusp10 St18 Tekt4 Vta1 Irx5 Usp34 Mthfd2 Flot1 Dync2li1
Foxj2 Rin3 Rasgef1b Nostrin Rab3il1 Gadd45b Dkk2 Pim1 Tbc1d10b P4ha3 Wasf2 Bin3 Krt8 Cntnap2 Slc17a6 Cxxc4 Hoxa9 Tmpo Apbb2 Slc35f3 Gse1 Igfbp2 Gpr84 Dbx1 Glis1
Slc35e3 Gast Ctdsp1 Extl3 Prkab1 Bmf Cndp2 Ski Adra2a Timp3 Med13 Fig4 Dlg2 Hdac11 Slc8a1 Wdr81 Adamts6 Olfml3 Zbtb7c Grm4 Hoxd9 Tex2 Zbtb20 Chn2 Cul5
Bmpr1b Asb4 Mcam Sp8 Flna Pmp22 Ldlrap1 Slc25a1 Id2 Esrrg Rassf3 Dennd2c Anxa2 Cited2 Skil Lctl Rcc2 Dach1 Nnat Lrrn3 Mical2 Prrx2 Shroom3 Ica1 Ctdsp2
Slc24a2 Rnd3 Abcc6 Hoxc10 Nt5c Zfp36l2 Abtb2 Wwc2 Fosl2 Tmem47 Chd6 Elk3 Ywhaz Gpihbp1 Rnd2 Zfand5 Ncoa7 Cd82 Inppl1 Ubl7 Cplx4 Bcl2l1 Slc25a37 Hoxd10 Mbnl2
Akap1 Pde4a Traf3 Smarcc2 Tmem107 Heg1 Bach2 Sipa1l2 Ivns1abp Psmc2 Arhgap26 Ehmt2 Ube2l6 Usp46 Klhl7 Cbx3 Insr Sla Lcor Wdfy4 Efhd2 Fbxw2 Myl9 Hscb Tuba1a
Hoxc11 Rnf10 Mcoln2 Reep5 Magi1 Smox Spin1 Ccdc69 Pla2g6 Hes6 B4galt4 Gadd45g Dlk1 Sall3 Smad3 Crtam Cpvl Foxp1 Sox12 Ring1 Ptms Setx Camk2n1 Xirp1 Pitpnm2
Myh9 Gdf5 Slain1 Znrf4 Ascl1 Foxc2 Ier2 Syde2 Nfib Timm50 Ccnd2 Hoxa10 Lrrc15 Inha Tns3 Dzip3 Slc25a38 Nell1 Blcap Capn8 Usp13 Evl Nfil3 Setd5 Pag1
Hdac5 Eif2ak3 Lmo1 Hsf2 Psd3 Ucp3 Aqp8 Mnt Ppm1k Atp6v1g3 Crebbp Cxcl14 Tacr2 Whrn Zic2 Mxi1 Adcy6 Gclc Nwd1 Nfkb1 Ehmt1 Fbp2 Gnpda1 Hoxd12 Pou3f4
Rpp25 Fgfr1 Wbp2 Timp2 Nrcam Rcsd1 Iqgap2 Mrm1 Ppp1r9a Sema6a Dyrk1a Atp2b2 Mettl9 Nfam1 Med25 Gata4 Cilp Dusp3 Trim42 Glipr2 Phox2b Mllt3 Sulf1 Grik1 Gfra3
Pbx1 Gclm Kalrn Gbe1 Plekha6 Rab30 Ankrd48 Arhgap28 Rspo4 Nr6a1 Dock9 Itsn1 Pdgfrb Ephb3 Chrna1 Adpgk Mllt10 Rbp7 Dock6 Fos Tnrc6b Ddit4 Ypel4 Gab2 Mab21l2
Pmm1 Slc4a1 Lysmd3 Pitx1 Hand2 Fbxo47 Nr2f1 Lasp1 Mrps18a Zfr Smad6 Cnot6l Ank1 Col6a1 Tbxas1 Glis2 Ncald Epc1 Col5a2 Usp49 Ptbp1 Enc1 Rasl11b Traf4 Xpr1
Basp1 Lpp Cdc42bpb Maml3 Phf2 Akap9 Igf2bp1 Gtf2a1 Myh6 Wdr6 Gypa Ak1 Dlc1 Plcb4 Dand5 Dhdds Carhsp1 Igf1 Sertad2 Tmem62 Dot1l Spatc1 Snx5 Akt1 Mbnl1
Hipk2 Sox9 Nr4a3 Hhip Dact3 Srbd1 Ttr Ccr10 Mllt6 Ptprg Nr2f2 Immp1l Matr3 Fads3 Prdm6 Rassf7 Foxc1 Agpat4 Sox4 Cdc50b Mical3 Zhx1 Dusp1 Serinc2 Mtus1
Akt3 Dysf Csnk2a1 Med13l Pou3f1 Ryr2 Insm1 Pdzk1ip1 Ptger1 Ghrh Stra6 Sstr3 Vcan Arid1b Nfasc Stat5b Slc43a2 Rgs9bp Fzd8 Hipk3 Igf2r Ywhah Slc22a5 Pdxdc1 Samd14
Irs2 Ywhae Pdzd2 Sez6l Grhl3 Rad23a Cxcl12 Slc16a13 Prox1 Epha2 Hsp90ab1 Frs2 Wdr26 Irx2 Sfpq Cttnbp2 Scrn1 Sema3b Ebf2 Nkx6-2 Galr3 Il1r1 Zfhx3 Hivep2 Ssbp4
Epha4 Brd3 Trim58 Dusp6 Trak1 Has1 Ccdc42 Fasn Nhlh2 Taf4b Dact1 Cyp26b1 Gdpd5 Dmrt3 Tubgcp3 Fscn2 Bcr Stmn1 Fyco1 Mkrn3 Slit1 Cdc14a Amn Sox5 Yap1
Lipg Synpr Sub1 Mpg Mex3d Ndst1 Tmigd1 Pou2f1 Cnr2 Rarb Ttyh1 Nrxn1 Myl4 Creb5 Tspan33 Rgmb Sst Rps24 Mfng Klf7 Gosr2 Klf10 Slc1a2 Il17rd Fzd9
Bmp4 Creg1 Ccnd3 Tgif1 Rock2 Myo10 Rhoc Eif4g2 Capn5 E2f6 Asxl3 Pkhd1l1 Arhgef12 Trps1 Col18a1 Lrtm1 Ppm1f Tgif2 Sema3f Evi5 Pde10a Jph1 Nova1 Dclk2 Mylip
Sec14l1 Mcl1 Myh7 Slc25a4 Banp Chd7 Lep Tpm1 Ncoa4 Zbtb4 Josd1 Tspan14 Ap3s1 Cpa2 Rbpms F2rl1 Nox3 Itln1 Cdh3 Rnf43 Mapk11 Zfp91 Nmnat3 Emx2 Ninj2
Kcnj10 Bmi1 Cspg5 Metrn Plb1 Atrnl1 Meis1 Vim Thra Rps6 Cdc6 Nedd4l Adam19 Spen Nav1 Lama1 Unc5c Tmod1 Klf6 Mcf2l Tbc1d10a Capza2 Gnai3 Neurog2 Slc2a9
Mex3a Otx1 Etv1 Npm2 Spire1 Ccnd1 Tubb3 Urm1 Gng10 Cntn2 Cxcr4 Stim2 Crip2 Nfe2 Frmd4a Pik3c2a Bik Gimap6 Slc14a1 Hspg2 Clk3 Tnfrsf13b Stab1 Stox2 Axin2
Alas2 Nanos3 Epb41l3 Cox17 Syt2 Nanp Gdpd4 Rhobtb1 Prom1 Tbx15 Midn Bard1 Actn1 Zbtb1 Sgsm1 Mab21l1 Mpped2 Map2k3 Adora3 Fem1b Grb10 Tmem132d Crhr1 Prdm1 Fosb
Golm1 Tsc22d4 Ctnnb1 Ube2q2 Arhgef3 Lamc2 Tspan12 Pkib Stambpl1 Efnb2 Nog Setd6 Klf9 Atxn2 Ptp4a3 Cct2 Plxna2 Frzb Plxnb2 Zfp69 Rbm24 Parvb Tbx20 Tnfrsf18 Pou3f3
Pcnp Cpa1 Gga3 Tle6 Emb Clip1 Polr2a Ibtk Znfx1 Fam50b Vgll4 Emp1 Dnm1 Gtf2i Susd3 Slc16a6 Egr1 Prrx1 Dus3l Kcnq1 Znrf2 Rhoj Arid1a Cerk Enox1
Tspan4 Mapkapk2 Foxp2 Scn4a Naglu Fads2 Rfx3 Cacna1g Arvcf Cnot8 En2 Rai1 Sh3bp4 Tcf7l2 Gata5 Cdc42bpa Ksr2 Gnai2 Unc13a Nfyb Slc37a1 Zdhhc11 Ssbp3 Tgm2 Nrxn2
Mycn Plp2 Afg2b Wsb1 Slitrk5 Gatad2a Myo1h Cpm Fras1 Senp7 Tns1 Fgf9 Kctd1 Lrp5 Plxnd1 Alad Sf3a3 Actn4 Wnt7b Tpm4 Dab2ip Trim8 Shb Maf Dhrs3
Pcdh17 Id1 Htra1 Prkca Hoxd11 Lzts2 Fezf2 Fst Mb Fbxo30 Cdk9 Pfdn1 Sqstm1 Phldb1 Rbm20 Ptprm Casp7 Cic Dusp2 Rap1b Phactr3 Hbp1 Taf13 Gpr146 Alcam
Sox1 Apobec2 Adamts10 Cdh13 Ablim1 Zic1 Hgd Hand1 Hdgf Fn1 Tlr5 Pnrc1 Ranbp3 Hopx Ociad2 Azin1 Svil Sh2b3 Irf5 Ntn1 Gng8 Mical1 Gcg Chd2 Fignl1
Jarid2 Tubb2b Plxnb1 Rfk Myh10 Ccdc86 Kctd13 Bahcc1 Pbk Fbxo34 Idh2 Chrna4 Igf1r Muc1 Anp32b Ube2e3 Amotl2 Bmp7 Wnt1 Rbms1 Dscaml1 Ankrd1 Cspg4 Fech Scube3
Rbm15 F3 Casz1 Ankrd10 Lsp1 Cacna2d2 Vasp Bcl9l Elovl5 Crb1 Col6a5 Ahnak Irx1 Flrt3 Pnrc2 Pan3 Scgb3a1 Tomm40 Pipox Zfhx4 Rab8b Sox21 Clic5 Wipf1 Ptprk
Serpinh1 Tnfrsf21 Sertad1 Nes Jam3 Plekho1 Nfia Pip5k1b Tgfbr1 Tns4 Smg7 Igsf8 Kif18a Nfkbiz Sema6d Nup160 Rcor2 Alpi Auts2 Gpsm1 Noc3l Impdh1 Trak2 Angptl2 Lgals3
Mlh3 Pax3 Csf1 Rpl32 Trpm3 Glo1 Fbxl19 Reps1 Nfe2l1 Tagln2 Tbc1d1 Klf3 Tmf1 Tle3 Aurkb Cpa4 Rfx4 Lbh Nrp1 Eif4a2 Erf Vrk2 Ebf3 Kcne4 Trim41
Slc23a2 Vma22 Ccdc63 Dlst Dnm3 Ptch1 Rassf4 Pam Fbxl7 Msi1 Rnase6 Cirbp Morn1 E2f2 Lrig1 Plek2 Prc1 Rab4a Rgs3 Ank3 Aldh1a3 Daam1 Rbx1 Eef1a1 Dnase1
Tmem119 Kif26b Klc3 Setd1b Ksr1 Ppp1r15b Tmem168 Tmem40 Zbtb38 Ube2v1 Itga11 Spry2 Sncaip

Study: PMID:20729851
